# regulation of cellular pH (GO:0030641)

Organism: Caenorhabditis elegans
Source: WormEnrichr library Coexpression Predicted GO Biological Process 2018
Set type: genes predicted for the term from their co-expression with genes already linked to it

Genes (117):
npr-28 F56F10.1 jun-1 avr-15 pde-4 inx-16 gtl-1 fshr-1 AC3.5 tax-6 abts-3 vha-16 kcc-2 saeg-1 cpna-1 haf-4 strt-10 lfe-2 unc-82 pah-1 eps-8 nep-2 fut-8 pxl-1 haf-9
B0303.11 plc-1 ccch-1 pat-12 trak-1 klf-1 R07E3.1 ace-2 Y32F6B.1 egl-19 aat-5 catp-7 slo-2 nhl-1 ctsa-3.1 unc-13 snf-3 hif-1 C14H10.3 lin-18 unc-49 Y70G10A.3 mlt-7 got-1.2 prdh-1
tom-1 ctsa-2 smp-2 vha-20 deb-1 tpa-1 dlk-1 sulp-7 soc-2 unc-43 kgb-1 egl-8 pde-6 cpz-2 vha-5 csq-1 zipt-2.1 camt-1 tdo-2 mans-2 mca-2 unc-9 adt-2 unc-14 unc-36
mrp-1 sem-4 egl-15 alp-1 pept-1 exc-5 gpa-12 fbl-1 lin-2 bas-1 pcp-3 mdl-1 rig-6 pept-3 ras-1 egl-44 pcp-1 pgp-10 kin-2 sma-10 kin-1 vha-6 twk-8 gcp-2.1 mlc-1
hlh-11 Y32F6A.4 gpa-17 C18B2.5 ZC190.4 jph-1 ceh-18 bar-1 F21D12.3 acy-3 ncr-1 C26B9.5 pgp-3 sma-5 kin-29 C04E12.4 nkb-3
